Organism: Homo sapiens
Source: miEAA, miRTarBase mature

microRNAs (2):
- hsa-miR-146a-5p
- hsa-miR-762

microRNA set: IRF7
